thiamine transmembrane transporter activity
Schizosaccharomyces pombe, Gene Ontology annotations

Enables the transfer of thiamine from one side of a membrane to the other. Thiamine is vitamin B1, a water soluble vitamin present in fresh vegetables and meats, especially liver.

Identifier: GO:0015234
Synonyms: thiamin permease activity; thiamin transmembrane transporter activity; thiamine permease activity; vitamin B1 transporter activity
Parent terms: is a vitamin transmembrane transporter activity; is a azole transmembrane transporter activity; is a sulfur compound transmembrane transporter activity
Child terms with annotated genes: thiamine:proton symporter activity (1); thiamine pyrophosphate transmembrane transporter activity (1)
Aspect: molecular function
Evidence codes: IGI genetic interaction

Genes annotated directly (1):
- bsu1 (vitatmin B6 import carrier Bsu1): enables, IGI with thi9 PMID:18201975

Further genes annotated to more specific terms (2):
- SPOM_SPBC1604.04 (thiamine pyrophosphate transporter)
- thi9 (plasma membrane thiamine/proton high affinity transmembrane transporter Thi9)
